Hermansky-Pudlak syndrome
Homo sapiens, GenCC gene-disease validity submissions

Identifier: MONDO:0019312

Genes (1):
- BLOC1S5 (biogenesis of lysosomal organelles complex 1 subunit 5): moderate (autosomal recessive, Franklin by Genoox)
